# PAN3 (poly(A) specific ribonuclease subunit PAN3)

Organism: Homo sapiens
Source: KEA3, STRING.bind library
Content: physical partners from STRING

Interacting proteins (12):
A1BG-AS1, AEN, EQTN, ISG20, ISG20L2, PAN2, REXO1, REXO4, SLC25A10, SLC25A11, TREX1, TREX2
